Organism: Homo sapiens
Source: DSigDB
Evidence: PubChem bioassay activity

Targets (7):
- AR (androgen receptor): Potency 0.6859 uM; Ratio Potency (uM) 7.76062 uM; Potency 17.3739 uM
- CYP19A1 (cytochrome P450 family 19 subfamily A member 1): Potency 27.306 uM
- ESR1 (estrogen receptor 1): Potency 0.8635 uM; ER Potency (uM) 1.65803 uM; Potency 7.7606 uM; Ratio Potency (uM) 18.7645 uM
- HSPB1 (heat shock protein family B (small) member 1): Ratio Potency (uM) 12.2998 uM
- NFE2L2 (NFE2 like bZIP transcription factor 2): Potency 61.1306 uM
- NR1H4 (nuclear receptor subfamily 1 group H member 4): Potency 35.4813 uM
- PPARG (peroxisome proliferator activated receptor gamma): Ratio Potency (uM) 1.67198 uM

Compound: Triethyltin bromide
